Gene set: PMC4219345-1471-2121-14-52-S4.xlsx-BORIS 6dN-Gene Symbol CTCFL
Species: Homo sapiens
Database: Enrichr library Rummagene transcription factors
Study: PMC4219345
Set type: gene sets mined from supplementary tables of open-access papers
Resource: https://rummagene.com/

Genes (698):
SESN2, RCOR2, CCDC171, CYB561D1, TRIP10, CNNM2, RNF170, KIF26A, UNC5A, TBC1D1, E2F7, CHERP, CRABP1, CP, NPLOC4, SLC26A3, DCP1A, ZNF839, PTGER2, KDM4E, ZNF347, BTBD7, SLFN13, PGPEP1, GNB4,
HERPUD2, FGFBP3, SLC45A4, PMEPA1, NUP93, RTTN, SLC27A4, NUP98, NRF1, LIG3, CCL28, DHRS2, ONECUT1, PRKAR2A, FZD10, HACD3, PABIR3, NOTCH2, TRIM14, THEM4, PLEKHA8, RTF1, RRM1, KLHL21, EMILIN3,
HSPG2, SCARF2, BCAR3, MOB3C, KANSL1, PARVB, NEO1, PML, ACKR5, ZGPAT, EPHB1, IRS1, GPC1, TUBA1A, MAP3K20, NDC80, RAVER1, MEOX2, KIF18B, P3H2, SBK1, MEGF10, ADAM17, SESTD1, PSME4,
CDK13, FAF2, TMEM108, GPX8, CALR, BBIP1, AHR, KCTD4, ADAMTS12, GXYLT1, HCN2, ERCC5, ZCCHC13, CWF19L2, SLC16A1, PRICKLE1, TTLL5, PTPRD, RTL6, DIO2, PI4KB, ARPC2, ZNF579, EMP1, ABHD12,
ARHGEF39, LRBA, ESF1, CHRNA2, WDR62, TTL, EIF3A, ARHGEF12, ATF7IP, IBSP, H2BC1, RNF213, DIAPH1, TENM2, WDCP, TJP2, PI4K2A, TBL1X, ZNF398, CDKN1A, CDCA5, MAN1B1, MYO1E, DSN1, CD276,
KISS1R, USP19, DDI2, UBR3, FANCD2, C5AR1, PCSK7, ZNF48, ZNF841, LAMP1, DPP9, DAB2, DHX36, PDPR, E2F8, USP42, RPH3AL, PLS3, NIPBL, POU2F2, IKBKE, ZNRF4, ERAP1, RANBP3, FZD5,
FLRT3, SNRPA, MTF1, PSMD1, HS3ST3A1, PROSER3, TMEM268, MIER2, ARHGDIA, APLP2, TMEM17, GTF3C1, ATRN, ERN2, RGS9, KMT2A, CNIH2, MTHFD1L, EMP2, FRMD4A, FBLN1, APC, LPCAT2, CST9, PITPNM2,
CRB2, SNX8, RBM15, STX1B, ESYT1, HIRA, TIMELESS, SMARCD1, CDCA7, CSPG4, PRP4K, PLAGL1, KDM4D, HUNK, CADM1, NCEH1, PRKD2, RIN3, ADCY1, SPIN4, PLA2G6, GLCE, ZNRF1, KIAA2013, USP14,
FGF2, BRD2, CLCA2, LSG1, CXXC5, NAPA, SERPINE1, WDTC1, B3GALT4, KCNMB4, BNC2, VIRMA, B4GALT7, GPAA1, CISH, IP6K1, ZNF106, MCM10, HIF1A, SLC18A1, PIGX, BTN2A1, REEP4, TMEM161A, KIAA1549,
RAD51, NSUN6, CDC7, BICD1, GCNT1, LRCH3, PYGO2, RASAL1, NR2F2, CDK5RAP2, RTBDN, IDE, ZNF710, IGF2BP1, GSPT2, BAIAP2, ARMC5, ASPNAT, DDX20, ADCY9, SEZ6L2, MCM6, ITGB6, DPYSL5, FZR1,
TOP2B, SEC16A, FKBP15, N4BP1, MYH11, TM7SF3, ZC3HAV1, MKI67, WDR33, NOTCH1, SET, SCN1A, TUBA1B, MINDY1, TMEM63B, RRAGC, SMC2, CLCC1, WSCD1, SOX4, MBD5, PBXIP1, CNP, DPPA4, DVL3,
CSRP2, RADX, XPNPEP1, HSPBP1, ARMC7, SLC31A1, ATP7A, KIF4A, EEPD1, KIF16B, PHLDA2, ITPR1, RNF112, ZMYM1, CNOT3, C1GALT1, GNE, GAS2L1, NAB2, L1TD1, ZNF665, MYCBP2, KLC1, SF3B3, DOP1B,
CENPF, NUP155, CTNNA1, GREM1, GTF3C3, SLC39A3, ANAPC2, IRAK2, CTSB, CAPRIN1, GPR107, CUL7, RBPMS, EFTUD2, ARID1A, ZNFX1, PLIN3, LRP11, RET, ATN1, AFP, SENP5, EPB41L4B, PTPA, PNLIPRP2,
TRDN, PREX1, POLA2, CDC25C, ARHGDIB, ORAI3, MTERF1, SUN5, FAM222B, IFT122, SHKBP1, KIF4B, KDSR, UBE3C, GPRIN1, PLXNA4, CATSPERB, RRAS2, SAP130, ZNF35, ARRDC1, PGAP3, TOP2A, SWAP70, BRME1,
HEPH, TGFB1, CENPO, GYS1, MTSS2, ENO1, MTTP, GEMIN4, EEFSEC, MID2, ZNF880, PAX4, AKAP3, PAFAH1B1, ABCA3, ZKSCAN5, OR1J4, TTK, IL13RA1, ELL2, ZFYVE16, KLF6, MED26, ETS1, ATXN2,
NSUN4, FOXM1, KLHL42, IFIH1, SOX2, ZNF184, BCAT1, FBH1, ERMP1, USP33, TENT4A, ADAT3, PCNA, SMTN, NKRF, GLG1, KDM2B, TELO2, MYL4, NDN, ZBTB22, RNF145, SPTBN1, CDC25B, ZNF160,
IQGAP3, ZNF267, SKA1, MAP4K1, ITPR3, AMOTL2, L1CAM, POLR3H, IL20RB, TPP2, HDHD5, SOX11, JADE1, ORC1, SLFN11, ERO1A, HTT, CEP128, ANKRD27, CHADL, ZC3H10, STOX1, DHCR7, RBMS3, TNFRSF12A,
ATP2C1, SYT11, NET1, CLU, AEN, SNRNP200, FOXK2, ACBD3, SPATA21, MEPCE, IGF1R, PLXND1, UGGT1, ZNF628, ZNF791, INTS5, C1QC, CTXN1, ESYT2, TRPA1, TK2, NKAIN4, B4GALT6, SAC3D1, BCL2,
GATA2, KIAA1958, MCOLN2, TMEM131L, PANK1, SKIDA1, STON2, GALNT17, IL4R, MYO1C, CNPY3, ADAMTS1, UNC13A, CTDSP1, ZBTB7A, TULP3, ATP11A, NAF1, SACK1H, TCF4, SMURF2, PTER, TANC1, NEB, NAT14,
TBC1D5, CAPN1, OPA1, MATN3, TNPO3, WFS1, RAB7A, ZNF282, RGS13, RNF19B, PLS1, NIBAN1, ATOH8, TAF3, SEC61A1, EIF4EBP1, ATP6V0A2, GINS2, MBD1, CRYBG2, THOP1, CFAP52, CEP120, AURKA, IGF2R,
GRK4, HOXB7, TOB2, NUCKS1, SLC8A1, UNC13C, IL9, MATCAP2, GTSE1, TAF1A, PNLIPRP1, RPA1, NHLRC2, CXXC1, USF2, FHAD1, ZNF836, AAK1, SYNE2, TNPO2, MTHFS, TOR3A, HACL2, SERGEF, PKP4,
ZNF280B, CTNS, RPN2, SMPDL3A, INTS4, TRHDE, SEMA6B, TANC2, GIGYF2, LY75-CD302, CD2AP, RIMS2, SALL4, CNTNAP4, CYB5R5, TIPE1, RANBP17, BMP7, KANSL1L, VGLL4, CALCA, MTR, SETSIP, GALNT10, IKZF1,
TICRR, ITIH5, CDC20, LMF2, NHLRC3, ALDOC, TBL1Y, DSTYK, CCNF, SAMD4B, SLC66A1, FANCI, SLC35D4, TMEM181, HGF, SLC16A10, LRP6, PRDX2, WNT5A, ADGRB1, GFM1, RACGAP1, H1-10, VANGL1, SOS1,
TOP3A, CPS1, TOR4A, RBM42, TMEM214, POGZ, CCDC172, ZFC3H1, TRAFD1, CANT1, HPS3, MAP7D3, STX6, TRIP6, LRATD2, PTCH1, SASH1, ZPBP2, PHLPP1, CARNMT1, CDH12, GSE1, RRM2, ATG13, HECA,
CHEK2, DDX51, PPM1E, ASTN2, OR1J2, PCDH17, CDC42EP1, SLC29A2, FILIP1, GBGT1, RNF6, GRM1, CYFIP2, FAM186A, GLB1L2, ADAM7, FAM20C, GPR180, HERC4, ISG20L2, ILRUN, F11R, BTN2A2, GAB1, CD86,
CST9L, DDX46, FBXO33, EPB41L2, EZR, VARS1, LY75, AP4B1, COL1A1, LNX2, SDC1, CD84, ATP6V0A1, TULP2, PKMYT1, GABBR2, CEP72, ZNF281, KIF13B, RAB3GAP1, CEP350, HDLBP, TMEM184B, ZNF784, IPPK,
ZW10, ZFYVE26, SF3A2, SLIT2, SCAMP2, KDM4F, ITPKC, NFKBIB, BMP1, BTN2A3P, THRB, B3GNT6, TRMT6, CST9LP1, LMAN2L, PLEKHA8P1, WEE1, SLC35E1, SPTLC2, TAF5, LPAR1, ZNF395, SPAG5, RTL3, POLQ,
MOB3A, TRIM62, STK35, SCAF8, S100A2, HAPLN4, RABGEF1, PFAS, MICALL1, REXO1, VAPB, LMO7, FLOT2, CFAP100, SAPCD2, KPNA1, BRPF1, HIP1, CX3CL1, DEPP1, PTPRM, CRACD, SCARB1
